Organism: Mus musculus
Source: Mouse Genome Informatics, Mammalian Phenotype annotations of single-gene genotypes

Genes whose perturbation gives this phenotype (66):
- Bhlhe40 (basic helix-loop-helix family, member e40): Bhlhe40<tm1Tan>/Bhlhe40<tm1Tan> PMID:11668339
- Fas (Fas cell surface death receptor): Fas<lpr>/Fas<lpr> PMID:16818796; Fas<lpr>/Fas<lpr> PMID:18492657; Fas<lpr>/Fas<lpr> PMID:7540652
- Tet2 (tet methylcytosine dioxygenase 2): Tet2<Gt(AN0709)Wtsi>/Tet2<Gt(AN0709)Wtsi> PMID:21723201
- Nckap1l (NCK associated protein 1 like): Nckap1l<m1Iri>/Nckap1l<m1Iri> PMID:19015308
- Grap2 (GRB2-related adaptor protein 2): Grap2<tm1Amch>/Grap2<tm1Amch> PMID:11239162
- Rag2 (recombination activating gene 2): Rag2<tm1Fwa>/Rag2<tm1Fwa> PMID:15197172
- Maml1 (mastermind like transcriptional coactivator 1): Maml1<tm1Mkit>/Maml1<tm1Mkit> PMID:17535917
- Ptcra (pre T cell antigen receptor alpha): Ptcra<tm1Vbo>/Ptcra<tm1Vbo> PMID:15197172
- Prkdc (protein kinase, DNA activated, catalytic polypeptide): Prkdc<tm1Get>/Prkdc<tm1Get> PMID:9768755
- Dck (deoxycytidine kinase): Dck<tm1.1Radu>/Dck<tm1.1Radu> PMID:20080663
- Rag1 (recombination activating 1): Rag1<tm1Fwa>/Rag1<tm1Fwa> PMID:14581608; Rag1<tm1Jsek>/Rag1<tm1Jsek> PMID:19126872
- Il7r (interleukin 7 receptor): Il7r<tm1Iku>/Il7r<tm1Iku> PMID:8692964
- Bcl2 (B cell leukemia/lymphoma 2): Bcl2<tm1Sjk>/Bcl2<tm1Sjk> PMID:8402909
- Cd3e (CD3 antigen, epsilon polypeptide): Cd3e<tm1Lov>/Cd3e<tm1Lov> PMID:9843989; Cd3e<tm1.1Lov>/Cd3e<tm1.1Lov> PMID:9843989
- Tcf3 (transcription factor 3): Tcf3<tm1Zhu>/Tcf3<tm1Zhu> PMID:18384878
- Ccnd3 (cyclin D3): Ccnd3<tm1Pisc>/Ccnd3<tm1Pisc> PMID:14706337
- Xrcc5 (X-ray repair complementing 5): Xrcc5<tm1Dbr>/Xrcc5<tm1Dbr> PMID:8756720
- Bcl11a (BCL11 transcription factor A): Bcl11a<tm1Ngc>/Bcl11a<tm1Ngc> PMID:12717432
- Pknox1 (Pbx/knotted 1 homeobox): Pknox1<Gt(OST71835)Lex>/Pknox1<Gt(OST71835)Lex> PMID:16314502
- Jak1 (Janus kinase 1): Jak1<tm1Rds>/Jak1<tm1Rds> PMID:9590172
- Havcr1 (hepatitis A virus cellular receptor 1): Havcr1<tm1Kuch>/Havcr1<tm1Kuch> PMID:22773818
- Dnmt3b (DNA methyltransferase 3B): Dnmt3b<tm1Enl>/Dnmt3b<tm7Enl> PMID:16501171
- Phf20 (PHD finger protein 20): Phf20<Gt(XN131)Byg>/Phf20<Gt(XN131)Byg> PMID:22072714
- Rorc (RAR-related orphan receptor gamma): Rorc<tm1Amj>/Rorc<tm1Amj> PMID:10963675
- Il6st (interleukin 6 signal transducer): Il6st<tm1Thir>/Il6st<tm1Thir> PMID:12370259
- Cd247 (CD247 antigen): Cd247<tm1Mhu>/Cd247<tm1Mhu> PMID:8223495; Cd247<tm1Mal>/Cd247<tm1Mal> PMID:8223444
- Pole4 (polymerase (DNA-directed), epsilon 4 (p12 subunit)): Pole4<tm1(KOMP)Vlcg>/Pole4<tm1(KOMP)Vlcg> PMID:29754823
- Rnf168 (ring finger protein 168): Rnf168<Gt(156B6)Cmhd>/Rnf168<Gt(156B6)Cmhd> PMID:21552324; Rnf168<Gt(405F11)Cmhd>/Rnf168<Gt(405F11)Cmhd> PMID:21552324
- Col10a1 (collagen, type X, alpha 1): Col10a1<tm1Bhr>/Col10a1<tm1Bhr> PMID:10811836
- Il2 (interleukin 2): Il2<tm1Hor>/Il2<tm1Hor> PMID:8977180
- Tcf12 (transcription factor 12): Tcf12<tm2Zhu>/Tcf12<tm2Zhu> PMID:10958665; Tcf12<tm1Zhu>/Tcf12<tm1Zhu> PMID:18384878
- Dnajc11 (DnaJ heat shock protein family (Hsp40) member C11): Dnajc11<spc>/Dnajc11<spc> PMID:25111180
- Tcra-J (T cell receptor alpha, joining region): Tcra-J<tm1Slek>/Tcra-J<tm1Slek> PMID:16186502
- Pax1 (paired box 1): Pax1<un-i>/Pax1<un-i> PMID:16093716
- E2f4 (E2F transcription factor 4): E2f4<tm1Jrn>/E2f4<tm1Jrn> PMID:10983977
- Lat (linker for activation of T cells): Lat<tm8.1(CD2,-ECFP)Mal>/Lat<tm8.1(CD2,-ECFP)Mal> PMID:19701892
- Hells (helicase, lymphoid specific): Hells<tm1Kmu>/Hells<tm1Kmu> PMID:10781083
- Nod2 (nucleotide-binding oligomerization domain containing 2): Nod2<tm1Jhgt>/Nod2<tm1Jhgt> PMID:17565376
- Tcf4 (transcription factor 4): Tcf4<tm1.1Hmb>/Tcf4<tm1.1Hmb> PMID:18384878; Tcf4<tm1.1Hmb>/Tcf4<+> PMID:18384878
- Fbxo7 (F-box protein 7): Fbxo7<tm1a(EUCOMM)Wtsi>/Fbxo7<tm1a(EUCOMM)Wtsi> PMID:30840666
- Vav1 (vav guanine nucleotide exchange factor 1): Vav1<tm2Bbd>/Vav1<tm2Bbd> PMID:9601639; Vav1<tm1Tyb>/Vav1<tm1Tyb> PMID:20009105
- Tbata (thymus, brain and testes associated): Tbata<tm1Faf>/Tbata<tm1Faf> PMID:20937703
- Bcl11b (B cell leukemia/lymphoma 11B): Bcl11b<tm1Jpk>/Bcl11b<tm1Jpk> PMID:12717433
- Itk (IL2 inducible T cell kinase): Itk<tm1Litt>/Itk<tm1Litt> PMID:19009524
- Ccnb2 (cyclin B2): Ccnb2<tm1Thnt>/Ccnb2<tm1Thnt> PMID:9539739
- Asxl1 (ASXL transcriptional regulator 1): Asxl1<tm1Bc>/Asxl1<tm1Bc> PMID:19861679
- Ctla4 (cytotoxic T-lymphocyte-associated protein 4): Ctla4<tm1All>/Ctla4<tm1All> PMID:9256476; Ctla4<tm1Shr>/Ctla4<tm1Shr> PMID:7584144
- H2-Ab1 (histocompatibility 2, class II antigen A, beta 1): H2-Ab1<bm12>/H2-Ab1<bm12> PMID:8388689
- Nudcd3 (NudC domain containing 3): Nudcd3<em1(IMPC)Wtsi>/Nudcd3<em1(IMPC)Wtsi> PMID:38787962
- Bcl10 (B cell leukemia/lymphoma 10): Bcl10<tm1Mak>/Bcl10<tm1Mak> PMID:11163238
- Tpp2 (tripeptidyl peptidase II): Tpp2<tm1.1Gnie>/Tpp2<tm1.1Gnie> PMID:18362329
- Trp53bp1 (transformation related protein 53 binding protein 1): Trp53bp1<tm1Jc>/Trp53bp1<tm1Jc> PMID:12640136
- Ptprc (protein tyrosine phosphatase receptor type C): Ptprc<tm1Holm>/Ptprc<tm1Holm> PMID:8666928; Ptprc<tm1Tyb>/Ptprc<tm1Tyb> PMID:10508267; Ptprc<tm1Mak>/Ptprc<tm1Mak> PMID:8334701; 1 more
- Ets1 (Ets proto-oncogene 1, transcription factor): Ets1<tm1Jml>/Ets1<tm1Jml> PMID:16818745
- Nfatc1 (nuclear factor of activated T cells, cytoplasmic, calcineurin dependent 1): Nfatc1<tm1Glm>/Nfatc1<tm2Glm> PMID:9462518
- Lcp2 (lymphocyte cytosolic protein 2): Lcp2<tm1.1Wz>/Lcp2<tm1.1Wz> PMID:19401562
- Mapk14 (mitogen-activated protein kinase 14): Mapk14<tm1Jda>/Mapk14<tm1Jda> PMID:19011223
- Pnp (purine-nucleoside phosphorylase): Pnp<f>/Pnp<f> PMID:1781357; Pnp<g>/Pnp<g> PMID:9122228; Pnp<tm1Cmr>/Pnp<tm1Cmr> PMID:10859343
- Zbtb7b (zinc finger and BTB domain containing 7B): Zbtb7b<tm1.1Tani>/Zbtb7b<tm1.1Tani> PMID:18776907; Zbtb7b<tm1Itan>/Zbtb7b<tm1.1Tani> PMID:18776907; Zbtb7b<tm1Itan>/Zbtb7b<tm2Itan> PMID:18776907
- Nfkb2 (nuclear factor of kappa light polypeptide gene enhancer in B cells 2, p49/p100): Nfkb2<Lym1>/Nfkb2<Lym1> PMID:18025196
- Spi1 (Spi-1 proto-oncogene): Spi1<tm3Dgt>/Spi1<tm3Dgt> PMID:17994017
- Cdk6 (cyclin dependent kinase 6): Cdk6<tm2.1Phin>/Cdk6<tm2.1Phin> PMID:21508411
- Atm (ataxia telangiectasia mutated): Atm<tm1Mfl>/Atm<tm1Mfl> PMID:11389091
- Bcl2l11 (BCL2 like 11): Bcl2l11<tm1.1Ast>/Bcl2l11<tm1.1Ast> PMID:10576740
- Rhoh (ras homolog family member H): Rhoh<tm1Brak>/Rhoh<tm1Brak> PMID:17119112
- Cd5 (CD5 antigen): Cd5<tm1.1Chra>/Cd5<tm1.1Chra> PMID:22904299

Further genes annotated to more specific terms (4):
- Foxn1 (forkhead box N1)
- Pole3 (polymerase (DNA directed), epsilon 3 (p17 subunit))
- Syk (spleen tyrosine kinase)
- Tsc22d3 (TSC22 domain family, member 3)

Phenotype: increased double-negative T cell number
greater than expected numbers of the subset of T cells found in the thymus that express neither CD4 nor CD8
Identifier: MP:0005090
Synonyms: increased CD4-CD8- T cell count; increased double negative T cell number; increased double-negative T cell count; increased double-negative T cell numbers; increased double-negative T-cell numbers; increased numbers of CD4-CD8- T cells
Parent terms: is a abnormal double-negative T cell morphology; is a increased T cell number
Child terms with annotated genes: increased DN1 thymic pro-T cell number (4); increased DN2 thymocyte number (1); increased DN3 thymocyte number (10); increased DN4 thymocyte number (1)
